Organism: Saccharomyces cerevisiae S288C
Source: Gene Ontology annotations
Aspect: biological process
Evidence codes: IGI genetic interaction; IMP mutant phenotype

Genes annotated directly (1):
- YPQ1 (cationic amino acid transporter): acts upstream of or within, IGI with LYS2 (part of cellular response to amino acid starvation) PMID:42114997; IMP PMID:42114997

GO term: L-lysine transmembrane export from vacuole
The directed movement of L-lysine out of the vacuole, across the vacuolar membrane.
Identifier: GO:0089707
Parent terms: is a amino acid transmembrane export from vacuole; is a L-lysine transmembrane transport
